iModulon: EutR iModulon
Species: Pseudomonas aeruginosa PAO1
Database: iModulonDB, dataset precise364
Regulator: EutR
Function: Ethanolamine catabolism
Category: Amino Acid and Nucleotide Biosynthesis
Overlap with the known regulon: precision 71%, recall 100%
Method: independent component analysis of an RNA expression compendium
Expression variance explained: 0.29%

Member genes:
- PA5383: hypothetical protein [Function unknown]
- PA5388: hypothetical protein [Amino acid transport and metabolism]
- PA5506: hypothetical protein [Transcription]
- PA5507: hypothetical protein [Secondary metabolites biosynthesis, transport, and catabolism]
- PA5508: glutamine synthetase [Amino acid transport and metabolism]
- PA5509: hypothetical protein [Amino acid transport and metabolism]
- PA5510: transporter [Amino acid transport and metabolism]
